# Alpers-Huttenlocher syndrome

Organism: Drosophila melanogaster
Source: Alliance of Genome Resources disease annotations
Evidence codes: IEA electronic annotation

A mitochondrial DNA depletion syndrome that is characterized by a clinical triad of psychomotor retardation, intractable epilepsy, and liver failure in infants and young children, and has material basis in autosomal recessive inheritance of homozygous or compound heterozygous mutation in the nuclear gene encoding mitochondrial DNA polymerase gamma (POLG) on chromosome 15q26.

Associated genes (6):
- bib (big brain): marker via orthology, IEA based on AQP4 (Hsa)
- Drip (drip): marker via orthology, IEA based on AQP4 (Hsa)
- Eglp1 (Entomoglyceroporin 1): marker via orthology, IEA based on AQP4 (Hsa)
- Eglp2 (Entomoglyceroporin 2): marker via orthology, IEA based on AQP4 (Hsa)
- Eglp4 (Entomoglyceroporin 4): marker via orthology, IEA based on AQP4 (Hsa)
- PolG1 (DNA polymerase gamma subunit 1): implicated, CEA (P{KK100485}unspecified) PMID:30022066 | implicated via orthology, IEA based on MIP1 (Sce), POLG (Hsa); IEA based on POLG (Hsa), Polg (Rno)

Identifier: DOID:0080122
Synonyms: Alper's disease; Alper's syndrome; Alper disease; Alpers' disease or gray-matter degeneration; Alpers diffuse degeneration of cerebral gray matter with hepatic cirrhosis; Alpers disease
Parent terms: is a autosomal recessive disease; is a mitochondrial DNA depletion syndrome; is a cerebral degeneration; is a liver cirrhosis; is a mitochondrial encephalomyopathy; is a Demyelinating Autoimmune Diseases, CNS
